Organism: Homo sapiens
Source: Enrichr library Azimuth 2023
Set type: marker genes of a cell type
Resource: https://azimuth.hubmapconsortium.org/

Genes (9):
CD14, CD1C, CLEC10A, CTSS, ENHO, FCGR2B, IL13RA1, MRC1, PID1

Gene set: PBMC-L3-Conventional Dendritic Cell 2 1
